Regulon: PLT1 binding targets
Species: Arabidopsis thaliana
Database: Plant Cistrome DAP-seq (O'Malley et al. 2016)
Family: AP2EREBP
Product: Integrase-type DNA-binding superfamily protein
GEO sample: GSM1925119
Assay: DAP-seq on PCR-amplified, unmethylated leaf genomic DNA
Peaks: 504
Target rule: peak summit from 1,000 bp upstream to 200 bp downstream of the gene start

Genes with a peak near their start (167):
ACO3, ALDH10A8, AO, ARF18, AT1G06100, AT1G07440, AT1G07728, AT1G17160, AT1G21350, AT1G27050, AT1G29780, AT1G33290, AT1G35461, AT1G36950, AT1G43810, AT1G46696, AT1G48090, AT1G49475, AT1G50740, AT1G53380, AT1G55760, AT1G65080, AT1G72180, AT1G73120, AT1G73130,
AT1G75400, AT1G75891, AT2G01010, AT2G01020, AT2G01021, AT2G01023, AT2G03130, AT2G03460, AT2G07687, AT2G08986, AT2G10931, AT2G14692, AT2G15110, AT2G15280, AT2G15730, AT2G16955, AT2G16960, AT2G19930, AT2G19940, AT2G29820, AT2G31920, AT2G38710, AT2G41360, AT2G42690, AT2G44830,
AT2G45730, AT2G45860, AT2G45870, AT2G47680, AT2G47690, AT2G47780, AT3G06270, AT3G06950, AT3G09120, AT3G09130, AT3G23570, AT3G26742, AT3G30230, AT3G30235, AT3G30456, AT3G41761, AT3G41762, AT3G41768, AT3G41979, AT3G42060, AT3G43833, AT3G45275, AT3G49668, AT3G51090, AT3G54000,
AT3G54440, AT3G54450, AT3G59052, AT3G59120, AT3G61080, AT3G61826, AT3G61827, AT4G02620, AT4G03830, AT4G06688, AT4G07666, AT4G08868, AT4G13150, AT4G14165, AT4G14905, AT4G17720, AT4G19870, AT4G20690, AT4G20700, AT4G27220, AT4G36150, AT4G39320, AT4G39750, AT4G39753, AT5G01030,
AT5G03020, AT5G03430, AT5G04310, AT5G10278, AT5G10340, AT5G13100, AT5G13350, AT5G13845, AT5G17070, AT5G22310, AT5G25430, AT5G27889, AT5G28160, AT5G28720, AT5G33806, AT5G34882, AT5G35940, AT5G40645, AT5G45030, AT5G45670, AT5G51250, AT5G65120, AT5G66675, BLI, CAM5,
CEF, CIB5, COBL5, CORI3, DOF2.4, FUT5, GSTT2, GSTU19, HHP2, INP1, IRT3, LACS7, LSM1A, MAP65-5, MCT2, MEB2, MIR2111a, MIR396a, mMDH2, NACA3, NAS2, NF-YC9, NRAMP3, PAG1, PAO3,
PEX11D, PEX11E, PGN, PRP4, PUP16, RAV2, RNR2A, ROPGEF13, RPA1A, RPA70C, SAP, SDH2-2, SEC61 BETA, SKIP5, SLK3, SS1, UCN
